Organism: Arabidopsis thaliana
Source: Gene Ontology annotations
Aspect: biological process
Evidence codes: IBA biological aspect of ancestor; IMP mutant phenotype

Genes annotated directly (2):
- MOT1 (molybdate transporter 1): involved in, IBA
- MOT2 (sulfate transmembrane transporter): acts upstream of or within, IMP PMID:21815974 | involved in, IBA

GO term: molybdate ion export from vacuole
The directed movement of molybdate ions out of the vacuole.
Identifier: GO:0090414
Parent terms: is a molybdate ion transport; is a vacuolar transmembrane transport
